TBC1D31 (Homo sapiens): relations recorded in curated interaction databases

TBC1D31 interacts with AGBL4 (BioGRID) [PMID 36674791]; BICD1 (BioGRID) [PMID 28718761]; CCDC14 (IntAct/BioGRID) [PMID 26496610, 34079125]; CDC14A (IntAct/BioGRID) [PMID 27880917]; CEP120 (IntAct/BioGRID) [PMID 26638075]; CEP128 (IntAct/BioGRID) [PMID 26638075]; CEP135 (IntAct/BioGRID) [PMID 26496610, 26638075, 34079125]; CEP162 (IntAct/BioGRID) [PMID 26638075]; CEP290 (IntAct/BioGRID) [PMID 26638075]; CEP43 (IntAct/BioGRID) [PMID 26496610]; CEP63 (IntAct/BioGRID) [PMID 26638075, 35709258]; CEP89 (IntAct/BioGRID) [PMID 26638075]; CNTRL (IntAct/BioGRID) [PMID 26638075]; DYNC2I2 (IntAct/BioGRID) [PMID 28514442, 33961781]; FAM184A (BioGRID) [PMID 33957083]; FTL (BioGRID) [PMID 33961781]; IL22RA2 (IntAct/BioGRID) [PMID 28514442]; KIAA0753 (IntAct/BioGRID) [PMID 26638075]; KIF7 (IntAct/BioGRID) [PMID 26496610]; KRT18 (BioGRID) [PMID 34079125]; KRT19 (BioGRID) [PMID 34079125]; KRT8 (BioGRID) [PMID 34079125]; LCA5 (IntAct/BioGRID) [PMID 26638075]; LTBR (IntAct/BioGRID) [PMID 26186194, 28514442, 33961781]; MAPRE1 (IntAct/BioGRID) [PMID 26496610].
TBC1D31 interacts with MED4 (IntAct/BioGRID) [PMID 25281560]; MIB1 (BioGRID) [PMID 31462741]; MYH11 (IntAct/BioGRID) [PMID 26496610]; NDC80 (BioGRID) [PMID 34079125]; NIN (BioGRID) [PMID 28718761]; ODF2 (IntAct/BioGRID) [PMID 26638075]; OFD1 (IntAct/BioGRID) [PMID 26496610]; PCM1 (IntAct/BioGRID) [PMID 26638075, 34079125]; PRKN (BioGRID) [PMID 35256949]; PTEN (BioGRID) [PMID 30631154]; PTPN22 (IntAct/BioGRID) [PMID 27880917]; RET (BioGRID) [PMID 26638075, 34079125]; RNF43 (BioGRID) [PMID 34702444]; RNF7 (BioGRID) [PMID 33961781]; RYBP (IntAct) [PMID 34316702]; SEPTIN10 (BioGRID) [PMID 34079125]; SPICE1 (IntAct/BioGRID) [PMID 26638075]; SSX2IP (IntAct/BioGRID) [PMID 26638075]; TANK (IntAct/BioGRID) [PMID 30561431]; TDRD3 (BioGRID) [PMID 29395067]; TPTE2 (IntAct/BioGRID) [PMID 27880917]; VPS33A (BioGRID) [PMID 29778605]; VPS33B (BioGRID) [PMID 29778605].